Organism: Sus scrofa
Source: Gene Ontology annotations
Aspect: molecular function
Evidence codes: IEA electronic annotation

Genes annotated directly (1):
- RPE65 (retinoid isomerohydrolase RPE65): enables, IEA

GO term: all-trans-retinyl-palmitate hydrolase, 11-cis retinol forming activity
Catalysis of the reaction: H2O + all-trans-retinyl palmitate = 11-cis-retinol + H+ + palmitate.
Identifier: GO:0052884
Parent terms: is a retinyl-palmitate esterase activity
